Phenotype: abnormal large intestine goblet cell morphology
Species: Mus musculus
Database: Mouse Genome Informatics, Mammalian Phenotype annotations of single-gene genotypes
Description: any structural anomaly of the glandular simple columnar epithelial cell found in the mucosal lining of the large intestine, whose primary function is to secrete gel-forming mucins, the major components of mucus
Identifier: MP:0013793
Synonyms: abnormal goblet cell of epithelium of large intestine morphology; abnormal large intestinal goblet cell morphology
Parent terms: is a abnormal intestine goblet cell morphology; is a abnormal large intestine crypts of Lieberkuhn morphology
Child terms with annotated genes: abnormal colon goblet cell morphology (23); abnormal large intestine goblet cell number (9)

Genes whose perturbation gives this phenotype (1):
- Cyrib (CYFIP related Rac1 interactor B): Cyrib<m1Ivdi>/Cyrib<m1Ivdi> PMID:31285585

Further genes annotated to more specific terms (23):
- Adamts18 (ADAM metallopeptidase with thrombospondin type 1 motif 18)
- Bdnf (brain derived neurotrophic factor)
- Btbd8 (BTB domain containing 8)
- Cftr (CF transmembrane conductance regulator)
- E2f4 (E2F transcription factor 4)
- Ednrb (endothelin receptor type B)
- Fam3d (FAM3 metabolism regulating signaling molecule D)
- Gimap5 (GTPase, IMAP family member 5)
- Gpa33 (glycoprotein A33 transmembrane)
- Igf2bp1 (insulin-like growth factor 2 mRNA binding protein 1)
- Il2 (interleukin 2)
- Klf4 (Kruppel-like transcription factor 4 (gut))
- Lep (leptin)
- Lpo (lactoperoxidase)
- Misp (mitotic spindle positioning)
- Ndst4 (N-deacetylase/N-sulfotransferase (heparin glucosaminyl) 4)
- Nfil3 (nuclear factor, interleukin 3, regulated)
- Nup35 (nucleoporin 35)
- Slc12a2 (solute carrier family 12, member 2)
- Slc9a8 (solute carrier family 9 (sodium/hydrogen exchanger), member 8)
- Tcf7l2 (transcription factor 7 like 2, T cell specific, HMG box)
- Tvp23b (trans-golgi network vesicle protein 23B)
- Zranb1 (zinc finger, RAN-binding domain containing 1)
